Organism: Escherichia coli K-12
Source: Gene Ontology annotations
Aspect: molecular function
Evidence codes: IBA biological aspect of ancestor; IDA direct assay; IEA electronic annotation

Genes annotated directly (4):
- rlmG (23S rRNA m(2)G1835 methyltransferase): enables, IEA; IBA
- rlmL (fused 23S rRNA m(2)G2445 methyltransferase and 23S rRNA m(7)G2069 methyltransferase): enables, IDA PMID:17010378; IEA; IBA
- rsmJ (16S rRNA m(2)G1516 methyltransferase): enables, IDA PMID:22079366; IEA
- rsmC (16S rRNA m(2)G1207 methyltransferase): enables, IDA PMID:9873033; IEA; IBA

Further genes annotated to more specific terms (1):
rsmD

GO term: rRNA (guanine-N2-)-methyltransferase activity
Catalysis of the reaction: S-adenosyl-L-methionine + rRNA = S-adenosyl-L-homocysteine + rRNA containing N2-methylguanine.
Identifier: GO:0008990
Parent terms: is a N-methyltransferase activity; is a rRNA (guanine) methyltransferase activity
Child terms with annotated genes: 16S rRNA (guanine(1516)-N(2))-methyltransferase activity (1); 16S rRNA (guanine(966)-N(2))-methyltransferase activity (1); 16S rRNA (guanine(1207)-N(2))-methyltransferase activity (1); 23S rRNA (guanine(2445)-N(2))-methyltransferase activity (1); 23S rRNA (guanine(1835)-N(2))-methyltransferase activity (1)
